Organism: Homo sapiens
Source: miEAA, GO Annotations indirect mature

microRNAs (5):
- hsa-miR-506-3p
- hsa-miR-484
- hsa-miR-124-3p
- hsa-miR-125b-5p
- hsa-miR-659-3p

microRNA set: regulation of endosomal vesicle fusion (GO:1905364)
